cohesin loader activity
Saccharomyces cerevisiae S288C, Gene Ontology annotations

Facilitating a conformational change to load a cohesin complex around sister chromatids.

Identifier: GO:0061775
Synonyms: cohesin loading activity
Parent terms: is a catalytic activity, acting on DNA
Aspect: molecular function
Evidence codes: IDA direct assay; IEA electronic annotation

Genes annotated directly (1):
- SCC2 (cohesin-loading factor complex subunit SCC2): enables, IEA

Complexes and other annotated entities (1):
- SCC2-SCC4 cohesin loader complex: enables, IDA PMID:10882066; IDA (part of double-strand break repair via homologous recombination) PMID:39482358
